# Glycosaminoglycan Catabolic Process (GO:0006027)

Organism: Homo sapiens
Source: Enrichr library GO Biological Process 2026
Set type: genes annotated to a Gene Ontology biological process
Resource: http://www.geneontology.org/

Genes (14):
- HYAL1 (hyaluronidase 1)
- GUSB (glucuronidase beta)
- SLC9A1 (solute carrier family 9 member A1)
- GNS (glucosamine (N-acetyl)-6-sulfatase)
- CEMIP (cell migration inducing hyaluronidase 1)
- CD44 (CD44 molecule (IN blood group))
- TGFB1 (transforming growth factor beta 1)
- HYAL2 (hyaluronidase 2)
- HYAL3 (hyaluronidase 3)
- HYAL4 (hyaluronidase 4)
- SPAM1 (sperm adhesion molecule 1)
- IDS (iduronate 2-sulfatase)
- SGSH (N-sulfoglucosamine sulfohydrolase)
- FGF2 (fibroblast growth factor 2)
